# pseudouridine synthesis

Organism: Schizosaccharomyces pombe
Source: Gene Ontology annotations
Aspect: biological process
Evidence codes: IBA biological aspect of ancestor; IEA electronic annotation

The intramolecular conversion of uridine to pseudouridine within an RNA molecule.

Genes annotated directly (1):
- pus7 (pseudouridine synthase): involved in, IEA; IBA

Genes annotated directly: involved in, IEA (11):
- cbf5 (pseudouridylate synthase Cbf5)
- deg1 (tRNA-pseudouridine synthase)
- gar1 (H/ACA snoRNP pseudouridylase subunit Gar1)
- naf1 (snoRNP assembly factor Naf1)
- nop10 (snoRNP complex protein)
- pus1 (tRNA/U2 snRNA pseudouridine synthase Lsp1)
- pus2 (tRNA pseudouridine synthase Pus2)
- pus3 (tRNA pseudouridine synthase)
- pus4 (tRNA pseudouridine synthase)
- pus9 (tRNA pseudouridylate synthase)
- SPOM_SPBC1861.05 (carbohydrate kinase)

Further genes annotated to more specific terms (2):
tsr3 nhp2

Identifier: GO:0001522
Synonyms: pseudouridylation
Parent terms: is a RNA modification
Child terms with annotated genes: rRNA pseudouridine synthesis (7); tRNA pseudouridine synthesis (7); snRNA pseudouridine synthesis (6); mRNA pseudouridine synthesis (6)
